Organism: Gallus gallus
Source: Gene Ontology annotations
Aspect: biological process
Evidence codes: IEA electronic annotation

Genes annotated directly (2):
- SLC7A4 (solute carrier family 7 member 4): involved in, IEA
- SLC7A5 (solute carrier family 7 member 5): involved in, IEA

GO term: L-leucine import across plasma membrane
The directed movement of L-leucine from outside of a cell, across the plasma membrane and into the cytosol.
Identifier: GO:1903801
Synonyms: L-leucine import into cell; leucine uptake
Parent terms: is a L-leucine transport; is a amino acid import across plasma membrane; is a L-alpha-amino acid transmembrane transport
